Organism: Mus musculus
Source: TransmiR v3, literature

Activated microRNAs (25):
- mmu-mir-302a: PMID 18692474, 20857206, 22100412
- mmu-mir-200c: PMID 23386720
- mmu-mir-302d: PMID 22100412, 20857206, 18692474
- mmu-mir-290a: PMID 18692474
- mmu-mir-20b: PMID 18692474
- mmu-mir-294: PMID 18692474
- mmu-mir-291b: PMID 18692474
- mmu-mir-429: PMID 23386720
- mmu-mir-106a: PMID 18692474
- mmu-mir-290b: PMID 18692474
- mmu-mir-9-2: PMID 18692474
- mmu-mir-302b: PMID 18692474, 20857206, 22100412
- mmu-mir-367: PMID 20857206, 22100412, 18692474
- mmu-mir-363: PMID 18692474
- mmu-mir-141: PMID 23386720
- mmu-mir-19b-2: PMID 18692474
- mmu-mir-302c: PMID 18692474, 20857206, 22100412
- mmu-mir-291a: PMID 18692474
- mmu-mir-200b: PMID 23386720
- mmu-mir-293: PMID 18692474
- mmu-mir-200a: PMID 23386720
- mmu-mir-292b: PMID 18692474
- mmu-mir-92a-2: PMID 18692474
- mmu-mir-295: PMID 18692474
- mmu-mir-292a: PMID 18692474

Transcription factor: Pou5f1 (POU domain, class 5, transcription factor 1)
